GO term: alpha-beta T cell lineage commitment
Species: Rattus norvegicus
Database: Gene Ontology annotations
Description: The process in which a pro-T cell becomes committed to becoming an alpha-beta T cell.
Identifier: GO:0002363
Synonyms: alpha-beta T lymphocyte lineage commitment; alpha-beta T-cell lineage commitment; alpha-beta T-lymphocyte lineage commitment
Parent terms: is a T cell lineage commitment; part of alpha-beta T cell differentiation
Child terms with annotated genes: NK T cell lineage commitment (2); CD4-positive, alpha-beta T cell lineage commitment (15); CD8-positive, alpha-beta T cell lineage commitment (2)
Aspect: biological process
Evidence codes: ISO sequence orthology

Genes annotated directly (1):
- Rhoa (ras homolog family member A): involved in, ISO

Further genes annotated to more specific terms (17):
Mtor Batf Spn Bcl2 Irf4 Il6r Stat3 Stat6 Tox Tbx21 Ctsl Otud5 Kctd9 Il6 Slamf6 Ly9 Il4
